Set: Protein_POU5F1_22083510
Species: Homo sapiens
Database: Harmonizome dataset ESCAPE Omics Signatures of Genes and Proteins for Stem Cells
Study: PMID:22083510
Set type: PubMedID
Association: gene-PubMedID associations by PubMedID of publication reporting gene signature
Measurement: association by data aggregation

Genes (197):
ACTL6A ACTR3 AFDN AHNAK AKAP8 ANKRD17 ANXA2 AP2M1 APLP2 ARID1A ARID3B ASH2L ATP1A1 ATXN10 BPTF BRD3 BRD4 BZW2 CALU CCT2 CCT3 CCT4 CCT5 CCT7 CDC73
CDK3 CHD4 CKAP5 CMAS CNN2 CNN3 CNOT1 COL18A1 COPB1 CPSF1 CPSF2 CPSF6 CSNK2A1 CTBP2 CTNNB1 CUL4B DBT DDX4 DDX47 DNAJA1 DNAJA2 DNAJC13 DPF2 DYNC1H1 EEF2
EHD4 ELAVL1 ESRRB ESRRG ETF1 FEN1 FLNA FLNB FRG1 FUBP3 GATAD2A GATAD2B GCN1 GFAP GIGYF2 GLI2 GNB1 GTF2E1 GTF2I H1-2 HADHA HCFC1 HDAC1 HDGF HELLS
HELZ HK2 HNRNPL HNRNPU HSPG2 IDH3B IDH3G ILF3 ILK JMJD1C KDM1A KIF11 KIF4A L1TD1 LAMA1 LAMB1 LAMC1 LEO1 LIMS1 LRIF1 LRRC40 LRRC47 MATR3 MBD3 MCM5
MDC1 MFAP1 MLLT10 MSH2 MSH6 MTA2 MTA3 NACA NACC1 NCOR2 NEDD4 NID2 NONO NUMA1 NUP93 OGT ORC2 OTX2 P4HA1 PAF1 PAK4 PARP1 PBRM1 PCBP2 PHF3
PLK1 PPP1CA PPP1CB PPP1CC PPP1R10 PRP4K PRRC2B PSPC1 PTBP2 RAD21 RAI14 RBBP5 RBBP7 RBM17 RCOR2 RFC4 RFC5 RNF2 RPA1 RPN1 RPN2 RTN4 SALL1 SALL4 SAP130
SAP30BP SCAF8 SEPTIN2 SERPINH1 SF3A2 SF3A3 SHOC2 SIRT6 SLC19A1 SMARCA2 SMARCA4 SMARCA5 SMARCB1 SMARCC1 SMARCC2 SMARCE1 SMCHD1 SND1 SRP68 SSRP1 SUDS3 SUPT16H SYMPK TAF1 TAOK1
TBP TCERG1 TCOF1 TCP1 TDH TET1 TFAP2A TMPO TOP2B TOX2 TOX4 TP53BP1 TPR TUT4 UBAP2L UPF1 VRK1 WAPL WARS1 WDR33 WDR5 ZMYM2
